# periapical granuloma

Organism: Homo sapiens
Source: Rat Genome Database disease ontology annotations
Evidence codes: IEP expression pattern

Chronic nonsuppurative inflammation of periapical tissue resulting from irritation following pulp disease or endodontic treatment.

Genes annotated directly (3):
- CCL7 (C-C motif chemokine ligand 7): IEP PMID:20646081
- CCR2 (C-C motif chemokine receptor 2): IEP PMID:16101967
- CCR3 (C-C motif chemokine receptor 3): IEP PMID:11683586

Identifier: DOID:4617
Synonyms: apical granuloma; chronic nonsuppurative apical periodontitis; chronic nonsuppurative periapical periodontitis; Dental Granuloma; Dental Granulomas; Periapical Granulomas
Parent terms: is a periapical periodontitis
